# BIOCARTA_LYMPHOCYTE_PATHWAY

Organism: Homo sapiens
Source: MSigDB 2026.2.Hs, BioCarta pathways

Adhesion Molecules on Lymphocyte

Members (9):
CD44, ICAM1, ITGA4, ITGAL, ITGB1, ITGB2, PECAM1, SELE, SELL
